Organism: Homo sapiens
Source: DisGeNET, all sources
Class: Disease or Syndrome

Score 0.3 or more (3):
SERPINA1, CBL, MOCOS

Score 0.1 to 0.3 (61):
IL18, PRTN3, ADA2, IL10, HLA-B, MEFV, PTPN22, MS4A1, TLR4, CTLA4, HLA-DPB1, NLRP3, FAS, CFI, IL12B, MYD88, NFKB1, TNFRSF13C, FASLG, C4A, CASP10, CD19, CD81, CCR1, CR2,
HLA-DPA1, HLA-DRB1, IL1B, IL12A, LMX1B, CIITA, MPO, MVK, NFKB2, NFKBIL1, PRKCD, SCN9A, SCN10A, SLC22A4, STAT4, MLX, TNF, TNFRSF1A, WAS, WIPF1, KLRC4, TNFSF12, ARPC1B, RASGRP1, SCN11A,
VPS13A, TNFRSF13B, PADI4, SAMHD1, ICOS, CD244, ERAP1, IFIH1, IL23R, UBAC2, IL12A-AS1

Score below 0.1, mostly text-mined (230):
SMUG1, IGAN1, IL1A, IL6, IFNG, IL1RN, CCL2, RBM45, ACR, ALB, CRP, GYPA, ITGB2, PTX3, CD274, KIR2DS2, ADA, CD28, FCGR3B, ICAM1, IGHA1, LAMP2, PDCD1, S100A9, VCAM1,
VEGFA, VWF, GCA, KRT20, WG, CCR5, CSF2, CX3CR1, ELK3, EPHB1, FCGR2A, CXCR3, CFH, HMGB1, IL2, CXCL10, LAMC2, SH2D1A, MMP9, NOS3, S100A8, S100A12, CCL5, SLC6A2, TLR2,
BTG3, CMAS, HAMP, ABCC11, CLEC6A, LOC102723407, LOC102724971, SERPINA3, AGT, AHR, AKR1B1, ANGPT2, ANPEP, APOA2, STS, ATD, BCL2, BLK, BPI, C1QBP, SERPING1, C5, C5AR1, CALR, CAPS,
CAST, CAV1, CD1D, CD1E, CD22, CD40, CD40LG, CD79A, CP, CRK, MAPK14, CSF3, CSK, CYP2C19, CYP2C9, ACE, DEFB4A, ATN1, LPAR1, EGF, ELANE, ENO1, ETS1, EXT1, F5,
F8, FCGR2B, FCGR3A, FCN1, FLNB, FN1, GAS6, CXCL1, HLA-C, HLA-DQA1, HLA-DQB1, HLA-DRB4, HSP90AA1, TNC, IFIT3, IL2RA, IL5, IL17A, IRF5, ISG20, LEP, LEPR, LSAMP, MBL2, MMP2,
NGF, NOS2, NOTCH4, NT5E, P4HB, PAEP, PLA2G1B, PLAT, PLG, PMP22, PNN, PODXL, POMC, PRKCB, MAPK1, MAPK8, RPL9, RPL17, RPL31, RPS3A, RXRB, SCP2, CCL3L1, SH3BP2, SMN1,
SMN2, SNCA, ABCC8, SYK, TADA2A, TGFB1, TIMP4, TLR5, TNFRSF1B, TPMT, TYK2, YWHAZ, PXDN, AIMP2, FGF23, CDR3, GEMIN2, USO1, P4HA2, SCAF11, CD83, CD163, NHERF2, GRAP2, ISG15,
SPATA2, ZEB2, TNIP1, IKZF1, CCL26, NXF1, CXCL13, AHSA1, CD226, PALLD, SEC14L2, IL17RA, RASGRP3, RNF19A, POLDIP2, LAMP3, PALD1, IGHV3-52, PYCARD, ADIPOR1, TLR7, IL23A, RTEL1, TLR9, CYCS,
TREM1, FBLIM1, WDR11, IL26, MUC13, GOPC, CD177, SEMA6A, IL21, CLEC7A, ADIPOR2, LPAL2, TUBA1C, TSLP, IL33, C1QTNF1, SLC15A4, DEFB104A, PLB1, STING1, SLC26A5, SERPINA13P, MIRLET7B, MIR145, MIR320A,
DEFB104B, CCR2, DEFB4B, MICA, RPL17-C18orf32

Disease: Vasculitis
UMLS: C0042384
